# PD225150

Organism: Homo sapiens
Source: Probes & Drugs

Targets (4):
- REP: covalent
- HSD17B10 (hydroxysteroid 17-beta dehydrogenase 10): biochemical pActivity 4.4
- SMN1 (survival of motor neuron 1, telomeric): biochemical pActivity 5.3
- ALDH1A1 (aldehyde dehydrogenase 1 family member A1): biochemical pActivity 4.4
